Organism: Mus musculus
Source: miEAA, miRTarBase mature

microRNAs (3):
- mmu-miR-3473c
- mmu-miR-3473d
- mmu-miR-674-5p

microRNA set: Tspan15
